PMC10948547__F1
Homo sapiens, Harmonizome dataset PFOCR Pathway Figure Associations 2024

Molecular mechanisms of TLR4 in osteoporosis development (Pathway Figure Optical Character Recognition, )

Study: PMC10948547
Link: https://pfocr.wikipathways.org/figures/PMC10948547__F1.html
Set type: pathway
Association: protein-pathway associations extracted from figures in published literature
Measurement: association by literature curation

Genes (8):
- CUL4A (cullin 4A)
- HMGB1 (high mobility group box 1)
- KDM4A (lysine demethylase 4A)
- MYD88 (MYD88 innate immune signal transduction adaptor)
- RUNX2 (RUNX family transcription factor 2)
- S100B (S100 calcium binding protein B)
- TLR4 (toll like receptor 4)
- ZEB1 (zinc finger E-box binding homeobox 1)
